Organism: Mus musculus
Source: Enrichr library Allen Brain Atlas
Set type: genes expressed above or below the brain average in a brain structure
Resource: http://www.brain-map.org/

Up-regulated or higher (301):
Dpm3, Tmem213, Lsm12, Tinagl1, Slc1a7, Hoxa4, Commd1, Gnat2, Steap3, Bub1, Gnmt, Dmbt1, Bpifb3, Tcf21, Gnb1l, Pdgfc, Col5a2, Mov10, Cd53, C11ORF65, Prr15l, Icos, Kcne4, Osgin1, G3bp1,
Bnip2, Btg4, Prss21, Smpx, Crtap, Crybb1, Nlrp4e, Fanci, Ccdc93, Etaa1, Aebp1, Efhc1, Golph3l, Fbxo43, Noxa1, Unc119b, Artn, Mogat2, Fras1, Emg1, Ears2, Wnt3a, Spon2, Cav1, Avp,
Mrgprx2, Tmlhe, Adcy4, Eddm3b, Dlg5, Cd3d, Lck, Erlin1, Nans, Igsf6, Cckar, Klk12, Rnf183, Gja5, C2ORF82, Tasp1, Tram2, Smurf2, Slc34a2, Runx1t1, Wdr55, Ccdc59, Mcm4, Slc41a3, Lrba,
Adcy6, Dsg1a, Cmtm7, Ppp1r3a, Vil1, Gbp2, Mdh1b, Atp8b1, Zbtb12, Antxr2, Vwa2, Hnf4g, Mro, F3, Fxyd5, Hyal1, Bcl2l12, Aldh16a1, Plac1, Uhrf1, Magt1, Egfr, Mep1a, Cldn10, Zbtb49,
TTC30A, Chek1, Snip1, Stambpl1, Pofut4, Tmprss11d, Marcksl1, Klhl10, Gpa33, Plin5, Hsd17b2, Rasl11a, Slc13a3, Ankdd1b, Pnck, Mtrf1l, Riok1, Fign, Cyp27b1, Nupr1, LOC101929327, Tmc6, Gja3, Pum1, Impa2,
Pxn, C9ORF85, Slc16a8, Mfsd2b, Tap1, Tekt3, Foxl1, Rtl3, Slc43a1, Adamts13, Mad2l1bp, Dnase1l3, Armc7, Nphs2, Trim68, Nrm, Erich6b, Zfp263, Trib3, Rnpepl1, Wbp4, Rcc1l, Ahsg, Piwil1, Igbp1,
C1ORF228, Kprp, Mzf1, Hsd3b7, Ikzf1, Gins4, E2f2, Epx, Bcl9l, Cdh16, Sgk2, Tmcc3, Ggt1, Asgr2, Gbp4, Mtm1, Irak3, Aurkb, Ccdc14, Rsu1, Tap2, Aldh3b1, Emp3, Asb2, Mfng,
Lmbr1l, Tmem239, SLC22A24, Vrk2, Ccdc63, Slc25a32, Pfas, Chad, APOBEC3B, Cdh19, Sfxn1, Bnipl, Icam1, Thumpd1, Lysmd3, Pou2af1, Lypd1, Sall1, Capn9, Lipi, Clec11a, Fcgr2b, Gpc6, Galnt5, Baiap2l2,
Ccr10, Rccd1, Hhatl, Lpin3, Gstcd, Lrrc69, Cenpe, Per2, Fgfbp1, Lamp3, Macrod1, Pabpc1l, Nr1h4, Lrrc18, Proc, Wnt1, Nup43, Mtmr10, Tek, Gprc6a, Slc44a3, Pde6a, Ino80c, Ccrl2, Htr5a,
Rspo3, Adm, Slc7a7, Bloc1s1, Ptprh, Matn1, Enam, Cyp2e1, Gnrh1, Aldh18a1, Hsf2bp, Cops8, Crisp2, Kremen2, Fgr, Frrs1, Tmprss11a, ZNF334, Gch1, Pdgfrl, Pbld1, Kcnk5, Prkcz, Cimap1c, Ptpn6,
Gata3, C15ORF48, C16ORF93, Crabp2, Gnaz, Fastkd5, Carns1, Det1, Glra3, Gngt2, Tgs1, Bambi, Atg4a, Cdc42ep5, Cfb, Pah, Tes, REG1A, Ccin, Hand1, Abcg2, Meltf, CYP3A7, Slc67a2, Ccnb1,
Ccdc122, Flt3l, Clec7a, Ephx3, Mmp11, Chrne, Nle1, Acap3, Scg2, Sim1, Angel1, Scp2, Rftn1, Il2rg, Gcc2, Lenep, Bik, C4ORF26, Dmrtb1, Tnfaip3, Allc, Mst1r, Zswim3, Hsd3b1, Ptger4,
C6ORF211

Down-regulated or lower (300):
Ptprm, Pfn2, Paf1, Nr1d2, Asb13, Nktr, Klhdc3, Tektl1, Rrp1b, Ring1, Jam3, Nkain3, Ctbp1, Ndufs3, Phf3, Phb1, Dytn, Sik3, Cplx1, Tbcd, Ndufaf2, Acsl6, Mtor, Cops3, Veph1,
Gadd45a, Cttnbp2nl, Rp9, C5ORF51, Trap1, Rpl15, Gfi1b, Limk2, Kbtbd11, Snx29, Psmd1, Dok1, Immt, Flnb, Klhl17, Chchd3, Zmynd19, Msl3, Neurog1, Ndor1, Ivd, Amn, Maea, Slc27a4, Ghitm,
Txndc17, Idh3b, Dnajc11, Snapc3, Pold4, Cd1d1, Ak4, Rnd3, Prep, Tuba1a, Fam193a, Nup210, Cops6, Iah1, Nfx1, Psat1, Tubb2a, Prkra, Itsn1, Mus81, Sgo2a, Dap3, Stard5, Dnm3, Dlx3,
Fsip2, Lzts2, Sec24b, Clk1, Dmap1, Hs6st1, Sod1, Prrc2a, Klk9, Tcf25, Atp6v1g2, Nudt18, Lnpep, Cpsf4, Strn4, Gpx4, Uggt1, Mmachc, Cmas, Rufy2, Med12l, Zfp354b, Slc35b1, Cyth1, Nfat5,
Galc, Prkca, Rdh14, Pacs1, Tlcd3b, Zdhhc9, Tmem242, Hdgfl2, LOC102723899, Tmt1a, Hcn4, Bsdc1, Antkmt, Sf3b2, ACSM2A, Idh3g, Miip, Actr1a, Ckap5, Bcat1, Hspa8, Zbtb4, Aco2, Klhdc8a, Gpat4,
Dmac2l, Nars1, Flywch2, Pus7l, Aktip, Snw1, Cox7b, Dcaf8, Drg1, Atp5f1c, Tnrc6a, Cib3, Dhdds, Tubb2b, Cct6a, Smurf1, Nfasc, Nsfl1c, Fbxl5, Kif5a, Med18, Bbx, Tecr, Tom1l2, Cops5,
Reps2, Pla2g5, Zfp687, Rbm5, Fgf1, Zmat4, Cox4i1, Pop4, Nr1i2, C17ORF62, Aldoa, Zfp655, Morn1, Fbxo3, Kcna2, Drc4, Cadps, Pi4k2a, C14ORF166, Acsl3, Eno2, Zfp91, Hagh, Ptgfrn, Klc1,
Rgs5, Itfg2, KIAA1279, Ube3c, Urgcp, Ube2c, Ciz1, Eid1, Slc5a12, Prss16, Septin7, Zswim5, E2f1, Rbm15b, Amigo1, Myh10, Kifap3, Tpi1, Slc12a5, ISY1-RAB43, Matn3, Nat8l, C5ORF49, Trim3, Pmm2,
Calr3, Bcap31, Hdx, Tsga13, Ank, Hoxa5, Optc, Iars2, Vapb, Tmem238, Pcgf2, Unc5b, Gcn1, Bphl, Fto, Pdia6, RPS4Y1, Timm13, Rps20, Hspa4, C20ORF27, Begain, Wbp2, Llgl1, C12ORF65,
Cntnap2, Mtrex, Pgap4, Klc4, Stk25, Suclg1, Neu1, Get3, Rabac1, Atp2a2, Metap1d, Daam1, Eif4a2, Auh, Ddit3, Psmg1, Mypop, Taf15, Bbc3, Aifm3, Rnf103, Actg1, Dand5, Bysl, Kif7,
Scarb2, Coxfa4, Fbxl17, Myd88, Gga2, Rhog, Tlnrd1, Pfkl, Gpm6a, Atrx, Cd248, Nefl, Adprh, Snph, Bltp3a, Spop, Pusl1, Kcp, Dnajc9, Rragc, Syne1, Tyw1, Pcm1, Pfdn5, Med19,
Pgam1, Mospd2, Nap1l3, Snx14, Pias2, Slc25a39, Ptdss2, Dnm1, Scnm1, Pptc7, Bloc1s2, Thy1, Pcid2, KIAA0930, Ugcg, Abi1, Espl1, Men1, Fnbp1, Cox19, Mtrr, Hsp90b1, Chat, Pnn, Chgb

Gene set: Nucleus of the lateral olfactory tract, molecular layer
